protein targeting to lysosome (GO:0006622)
Mus musculus, miEAA, GO Annotations indirect mature

microRNAs (32):
mmu-let-7b-5p mmu-miR-142a-5p mmu-miR-149-5p mmu-miR-15a-5p mmu-miR-17-5p mmu-miR-190a-5p mmu-miR-223-3p mmu-miR-24-3p mmu-miR-297b-3p mmu-miR-30e-5p mmu-miR-324-3p mmu-miR-329-3p mmu-miR-335-3p mmu-miR-340-5p mmu-miR-344d-3p mmu-miR-344e-3p mmu-miR-34b-5p mmu-miR-362-3p mmu-miR-362-5p mmu-miR-380-3p mmu-miR-410-3p mmu-miR-466a-3p mmu-miR-466d-3p mmu-miR-466e-3p mmu-miR-466i-3p
mmu-miR-466n-3p mmu-miR-467g mmu-miR-503-5p mmu-miR-541-5p mmu-miR-669m-3p mmu-miR-7b-5p mmu-miR-9-5p
